# PMC8109836-ppat.1009567.s010.xlsx-deseq2 CTRL DOWN-GeneName

Organism: Homo sapiens
Source: Enrichr library Rummagene signatures
Set type: gene sets mined from supplementary tables of open-access papers
Resource: https://rummagene.com/

Labelled down (1113):
INHBA, RTN4, MAP3K20, LRP10, CDCP1, ULBP2, ADGRL4, SUB1, FSTL1, FAM234A, GPRASP1, CD63, TRAF3IP3, IKBIP, INHBE, SLC25A39, GNG12, CD36, CALU, SH2D1A, APEH, MAGEA3, DMKN, IGSF3, POGLUT3,
MAGEA1, DNASE2, MAP3K7CL, PLP2, NUDCD2, RCN3, ANXA5, OGFOD3, CT45A1, FRG2C, CENPW, CLEC3B, METTL23, PCBD1, ARHGDIB, ATP5MC3, RANGAP1, CUEDC2, SAA2, KRT15, CCNF, MAGEA8, AFAP1L1, PCDHGB7, SIRPB1,
COL14A1, RGS4, KRCC1, EIF4G3, ARPC2, TRAPPC1, CERCAM, PTPRB, GNG4, APOBEC3B, COL17A1, FAT2, BST2, ORAI2, LSM4, COL12A1, TUBG1, SMC2, MRPL33, SDHC, SNX22, TGFA, GRPR, NCS1, EIF4EBP1,
CCBE1, PSG3, HSP90AA1, PCDHB8, ADORA2B, DKK3, CDH13, LGALS1, IL7R, HAS2, TMEM14B, EPS8L1, GOLM2, NIPSNAP3B, EVA1A, CGB5, SPCS1, PEX10, TALDO1, C1GALT1C1, DARS2, BACE2, SEPTIN7, FAM24A, CPED1,
MGST3, SNED1, PTTG3P, DNAJC4, CAMK2N2, LHFPL6, ADRA1B, MPZL2, PLGRKT, PTTG1, LIMA1, ARPC5, LAMA4, MATN2, CAPN2, FKBP7, EPB41L4B, WDR1, PDIA6, CEMIP, BCL2L1, LOXL1, MRFAP1, SPOCK1, THOC7,
SLC25A5, JCAD, MMP14, SLIT2, BTBD6, ARPC1B, PIF1, ACTA2, TCF19, MAMDC2, MOCS2, ITGB1, WARS1, NEURL1B, ULBP3, SEMA6B, GAA, ITGA6, ANKRD9, GEMIN6, SPTB, PRG2, GRIA1, PDCD1LG2, DYNC2I2,
FZR1, TMEM87B, PCDHGA11, COX17, DNASE1L1, POLR2J3, CSF2RA, TIMP1, SH2D5, PIGC, DCN, EMC4, SAPCD2, MOK, LOXL2, EMILIN2, SEC23A, IL13RA1, KRTAP1-5, SBSN, JTB, VAT1L, VTI1B, DHFR, DTD1,
NTRK2, ERGIC1, ASPH, UCHL1, PIK3R6, SGCE, SSNA1, IL6ST, NUCKS1, COL13A1, NT5E, CXCL3, KRTAP1-4, TMEM14A, EIF3K, IRAK1, CEACAM21, CGB8, CFL2, MAGEA12, MZT1, FBLN5, KNSTRN, COX6B1, PPIB,
GALNT5, TMA7B, PDIA3, SNX3, MANEA, P4HA2, SNRPD1, RUMY1, FAT1, TIMP3, SNRPD2, MFAP4, MMP1, PSG8, GTSE1, ADGRG6, MAGEA6, AK5, TBC1D9B, PRUNE2, GBP1, HEXB, BEX3, FMO3, MYLK,
TNC, MMP2, RTL8C, JMJD4, FOLR3, NUCB2, LOX, NME1, ATRAID, MBOAT7, RPA3, GUCY2C, CLIC4, CISD3, YWHAB, AMN1, DNAJB11, ERH, CLU, LUM, ADGRA2, IKBKE, ERGIC2, TBC1D5, COL8A1,
GPC6, HPS3, SEL1L3, MGAT4B, POLR2J, POMGNT1, GSDME, RBBP7, DPP9, CEBPZOS, EBNA1BP2, APOO, BLTP2, SIGIRR, EML1, CT45A5, SULT1A3, MSN, DEPDC1, SLC39A8, TM4SF1, APOBEC3G, LRRC32, CENPA, AHNAK2,
SULF1, IGFBP5, EI24, IGFBP3, MMP3, TWSG1, OLFML1, SMPD1, SEPTIN9, NUCB1, PFDN6, SERPINA1, PEA15, GYPC, LIPA, SWI5, CDKN3, ICMT, SLC41A3, ARL1, LAMB2, SH3TC2, HIGD1A, SMAD6, SH3BGRL,
CTSV, ROMO1, OPN3, CYFIP2, ANAPC13, S100A11, DHRS4L1, WDR45B, GALNS, LSM5, ZDHHC9, FKBP9, TTYH3, MAGEA9, MGST1, GLIPR1, CHID1, FLOT1, DHFR2, FAM107B, PSG4, CDCA3, SLC9D1, ATP5MC1, PLIN3,
NHP2, TMSB15A, CRYAB, CETN2, LRP11, KIF20A, SNX19, SRP9, BOLA3, PDAP1, KCNS3, PBK, CANT1, FKBP1A, RTRAF, CNRIP1, RPL36A, HOMER3, PMVK, INSYN2B, NDUFS5, SSR1, ABCD1, ANGPTL2, SPATS2L,
SMC1A, PCDHGA3, RCSD1, AP1B1, TAF9, SULT1A2, CRELD2, NIPSNAP3A, JOSD2, LIMK1, YWHAZ, EDIL3, CDA, ATG16L2, SRGN, DYNLT1, SUMO3, SEMA3C, BIRC3, OXTR, SEMA5A, HSP90B2P, MYL6, HSBP1, DPP4,
SSBP1, APOBEC3D, CFH, COLEC12, ITGB1BP1, COL11A1, KDELR3, MAP1LC3A, COMT, CTSB, FPR1, KIAA1549L, RUMY3, MFGE8, SRPX, CASP5, MRPL11, TMEM219, KRT10, SNX17, CGB1, STRBP, AP3S1, RTL3, FHL2,
CRAT, TCEAL3, KRT33A, SLIT3, PCDHGA2, CYB5A, ARSG, GALK1, NUDT1, ESM1, MAGEA2B, TPCN1, LZIC, EFEMP1, CHRAC1, GALNT15, F2R, MCFD2, BDKRB1, FAM24B, STING1, MRC2, PSG9, MAGEA10, B4GALNT1,
FUCA2, CPXM2, CEACAM6, IDH2, PCOLCE2, EHD3, PCDHGC3, DUS4L, MGAM, RAPGEF3, TECR, PLAT, CPQ, ELFN2, IFT22, NTNG1, LRRC17, STRADB, IFITM3, SERPINB6, KLHL5, NFE2L3, FAM167A, RPL36AL, HMGB3,
PARK7, DCTN3, RUVBL2, TPMT, SERF2, BBIP1, LRRC15, EHBP1L1, STEAP1, TSPO, CTSK, SERPING1, SLC45A4, LGALS3BP, MPV17, IGSF23, SLC52A3, MAGEA9B, DHCR7, CHMP2A, MOB3A, PKM, NEDD4L, GFUS, S100A16,
SSR4, SERPINF1, MYL12A, PCDHGA10, TRIOBP, VLDLR, SIL1, DUT, IFIT1B, RCCD1, NCF2, KRT81, TLE5, ANGPT1, FUT8, CBX1, TCEAL5, CLSTN1, IFIT1, SERPINE1, SLC44A1, LTBP2, SKA2, ALCAM, FOLR2,
COL6A3, PSENEN, APOBEC3F, HAUS4, FAM3C, ACTR3, CDK1, MME, CLEC11A, SVEP1, GAS6, GOLM1, SLC25A23, PDE6D, TOMM6, SDC3, TMEM71, AKAP12, FAABTP, LY6E, NSD2, EIF1AX, DOP1B, ECSCR, RUMY4,
CT45A2, METTL4, KCNAB2, CSPG4, PHF7, RPUSD1, SNU13, MRPL24, ARPC3, CNGA3, ETV4, CRACD, MAGEC2, SEPTIN10, SEPTIN2, FKBP1C, PLOD1, PRDX5, MEA1, UBA1, TMEM106C, TIMM21, ATP5PF, VPS4A, CCND1,
TNNT1, ARL4A, RABAC1, ARSA, BDNF, ADAM9, PSMD10, TSPAN4, VOPP1, CKAP4, WNT5B, COL4A2, HMGN1, SERPINB2, PSPH, IFI35, PTX3, THSD4, AP2S1, HSPE1, TMEM14DP, CDK5, TLN1, MGLL, TMEM132A,
MAGEA11, PSG7, LY6K, SH3KBP1, HMGA1, GSTZ1, ITGBL1, COPS6, SDC2, TMEM158, RUVBL1, TPP1, HMGB1, ARL2, TRIQK, CD151, SELENON, ECM1, GHDC, APOBEC3H, ERLIN2, SSR3, GPC1, PARPBP, PAM,
ATP5MK, PSG1, SULT1A1, KREMEN1, CD320, FAIM2, ENG, ACTG2, C1R, MVP, TIPE1, LAMC2, CD82, DSTN, DNER, DBNL, TIMM10, GRK6, BCAP31, TADA3, PFN1, EID1, ADAP1, TOR1A, GJA5,
GNAZ, PIK3R2, SV2A, DBNDD1, CGB7, COL6A2, PRELP, NDUFA1, SCG2, HMMR, FCRLA, NTNG2, DBI, DTYMK, DMC1, TFDP1, PSMB1, HMBS, TRPV2, PYCR1, FCRLB, SNRPE, TMEM14C, IL24, SYT7,
FKBP14, FAM114A1, WDR54, ULBP1, FOSL1, CEP55, MAGEA4, IGFBP6, GSDMA, ACAN, SERPINA9, PRSS23, PGM1, TMEM109, ABRACL, HLA-DMA, MET, PCNP, EDNRA, FBLIM1, GBA1, TBC1D1, NBDY, SORBS3, OR51B4,
BIVM, B4GALT2, ANXA3, MYL9, ITGAV, MAGEA2, PDIA4, METTL26, RHBDF2, FGF1, ANTXR2, EXTL3, CXCL2, TFDP3, ARSJ, GRAMD1C, EMILIN1, ITM2B, MACROD1, REEP5, LAMTOR2, NPC2, CISD2, SULT1A4, MYL12B,
MAGED2, LYPD3, FXYD5, UQCRHL, RFX8, SMIM3, DHRS4, ANXA1, CAP2, ITGB2, TGM2, VDAC3, ADCY3, TSPAN9, CCNB3, KDM1B, CAV2, CGB2, STMP1, CREB3L1, EFEMP2, MCTP1, IL31RA, PIGX, HAPLN1,
COX14, EIF1AY, SERPINB8, RALB, POMP, GPX8, PCDHB10, MORF4L2, RNASE4, SLC6A9, GBX2, TCEAL8, BGN, TCEAL9, TAGLN, CEACAM7, GNA12, PCDHB13, KIRREL3, GLB1L, PDLIM2, SMS, UBE2D2, C1S, MAPKAP1,
SPG21, ADGRG1, PHB1, SMIM7, HMGN2, MRGPRX3, SLC16A2, KCNG1, FRG2B, RFTN1, SLC25A43, MEI1, PLXNA2, TIMP2, NDUFB3, SHKBP1, FAM3A, RASD2, MRGPRX2, LDOC1, HSP90B1, RANBP1, SIRPG, MFAP5, PRKACA,
SPARC, ATOH8, CBX7, CTBS, PSMA4, MUC13, BANF1, GNB1, SNF8, FRG2, FKBP10, RTL8B, INHBB, FIS1, UQCC2, SLC38A10, BID, CLDN1, CCDC18, CCNB1, UBE2E1, KDELR2, MEGF6, SERPINB7, CD9,
CASP4, SPRED3, NRSN2, CEACAM5, NRP2, PODXL, CT45A8, SLCO4A1, GPNMB, CFB, FBLN1, COX7B, C1QTNF1, CELF2, GLRX, CT45A3, SAMD3, ZDHHC12, CT45A10, AOX1, SCRN1, GALNT6, CLDN11, ACTR1B, GPR85,
MLKL, MACF1, SLC26A2, CAPZB, TMEM120A, PTTG2, PEPD, COPZ2, CLIC1, PRADC1, FAM20C, CTNNBIP1, MFF, POLR2J2, UCP2, NNMT, FIBCD1, HSP90AA4P, AGPAT1, STEAP3, LEPR, FAM20A, P3H2, SH3RF2, NEDD8,
HRH2, CCT6A, CT45A9, DRAP1, HACD4, THY1, PPP1R26, VTN, NTM, CT45A6, GBP2, OGFRL1, OLFML2B, MBNL3, OAF, MARCHF11, GMPPB, TEK, PLP1, PPP1R13L, AKTIP, AURKA, VCAN, RTL8A, GTF3A,
SCN4B, ECE1, CTBP1, VEPH1, XPOT, IL13RA2, PCDHGA9, CTSZ, CD59, ABI3, SDC1, SPA17, DNAJC10, PRR11, HDDC2, MRFAP1L1, MASP1, B3GLCT, PSAT1, FKBP8, CAPG, SMIM30, EXT2, PCDHB9, SCARA3,
SNCAIP, NTN4, IFTAP, ESD, PGAM1, GALNT1, HTRA1, UBE2F, TMEM205, NMNAT2, TXN, MPG, SNCG, CT45A7, EVI2B, PODN, CRADD, ADGRB2, AXL, MRGPRX4, HGSNAT, FBLN2, PRDX4, MPP4, PAICS,
TBC1D16, FN1, PLD3, LCP1, AIF1L, SUN2, ADD3, LAPTM4B, SLC29A1, CALD1, KIAA1143, SLC44A2, SFRP1, LAMTOR4, MSRB3, GGT5, ANXA6, S100A10, COL15A1, GBP3, KIF14, MAPK9, ADAM23, SEC13, PCOLCE,
IGDCC4, IFITM2, GAS2L1, PTPRF, SEC61G, VAMP5, ITGA4, PTGS2, MED16, ACP5, HSD17B6, CLCA2, FHL1, LEPROT, SUSD2, NAGA, GSDMC, CNIH3, CDH4, SCN11A, BACE1, CCL2, GLT8D2, ZDHHC5, MGMT,
KRT7, TMA7, CTSL, KRTAP1-3, PTN, DDIT4L, TMEM200A, H6PD, ANPEP, PLK1, TRIP13, SSPN, SYNPO2L, ARHGAP22, BIRC2, ANKRD1, MPC2, GNB2, BCAT1, LAMB1, PDCD5, NDUFB6, PIGN, PAK3, MARCHF2,
RAC2, TXNDC17, KTN1, CXCL1, THBS2, AP3D1, RPL39L, TBCA, RNF182, ATP6V1E2, LRFN3, ITM2C, ELK3, NUDT2, ASB18, MORN2, CRYZ, STEAP1B, CCDC124, LAMB3, A2M, APP, ITGAX, SH3RF3, SAA1,
CSRP1, DHRS4L2, EEF1AKMT2, EVI5L, SSU72, ABI3BP, SSR2, LDHB, NCLN, GTF2H5, SCP2, FBLN7, CCDC80, STC1, LAMA2, CD68, GSTO1, ITGB5, TIE1, COPS7A, ATOX1, CEACAM1, FCGRT, SCRN3, LAMC1,
SEMA3A, TENM3, DLGAP5, PLOD3, TRNP1, CCN5, ACTN1, RANGRF, PGAM4, TMEM14EP, CFI, CTPS2, TIMMDC1, HS3ST3A1, TM7SF3, EXTL2, RUMY2, MBNL1, TRIM55, PNMA2, ATP2B4, NRP1, SERTAD4, IFT27, XDH,
CD99, TOMM34, CGB3, TMEM141, HEPH, KRTAP1-1, LHB, PCDHB16, FGF5, ITGA3, IARS1, MDH1, MYO7B, AGT, TPM4, SCARB2, CCM2, SPOCD1, CHPF2, KISS1, TMEM258, FAM241B, LRP1, TMEM45A, PKN1,
EMP1, FURIN, NUTF2, RNF26, JAM2, COX7B2, UQCRH, PEMT, B4GALT4, PSG6, EPHB6, SRI, REN

Study: PMC8109836
